# VAX2 (ventral anterior homeobox 2)

Organism: Homo sapiens
Source: ChEA3 tissue library, heart
Content: genes co-expressed with the factor in samples of this tissue

Co-expressed genes (300):
PNMA2, QSOX1, SLC2A10, TRAM2, P4HB, RCN3, PAPSS2, SLC66A1LP, LGALS1, ALDH1L2, CERCAM, TSSK5P, COL1A2, SLC25A43, TPBG, NIBAN2, EHD2, PLPPR2, PXDN, ANXA5, LOXL1, CD44, PLOD1, EVA1A, ABC13-48559800H2.1,
LOXL2, SEC61A1, G6PD, CGREF1, LRP10, SHISAL1, FN1, AC098614.2, CFAP300, NAGLU, COL8A1, MTX1LP, PLBD2, ADAM9, DNAAF8, SPOCK1, IKBIP, EDA2R, MRC2, RP11-686D22.3, GNG12, CBLN3, DDR2, VASN, COL4A4,
DOK1, GLIS3, MAN2B2, PDLIM2, TNFRSF10D, EXT2, CDC42EP2, GBA1, IRAK1, TOR1B, TWF1, TNFRSF10B, DAW1, LTBR, TXNRD1, SPRED3, ANXA2, MYH13, SLC9D1, PLOD3, MMP14, PLK3, SHC1, SLC2A6, LOX,
KDELR3, RAB11FIP5, PPP1R18, ITGA5, RECK, TNFAIP6, TSPO, PXDC1, GALNT10, PCDHGA12, SH3BGRL3, RP1-199J3.5, CA12, PLXNA3, HHIPL1, AMOTL2, SEC24D, DPP4, LIMA1, MVP, RAB36, TMED3, LRRC8E, PIEZO1, SH3RF1,
GGN, NAGPA, RP11-443P15.2, ITGB5, EDEM1, ITGB1, ERGIC1, SERPINE1, PDCD1LG2, PIGV, RP11-686D22.7, NNMT, TMEM171, GSDME, THEM5, PRKCA, ADCY7, DDAH1, MAN1B1, STIMATE, TEKTIP1, COL4A2, LOXL3, PDIA5, MMP17,
EDIL3, TM9SF1, SNX33, AFAP1, EVC, SLC35B3, ADAMTS2, SLC35C1, CHIC2, CLMP, THBS1, SLC39A6, RGS4, GALNT2, RP11-339B21.8, RRBP1, RUSC2, PCDHGB5, RUNX1, SHC3, S100A3, MICAL2, MICAL1, ARF4, COL5A2,
RPL29P19, SELENOM, ELOVL1, MTCL3, CCN2, COMT, FAM53A, SEMA4F, HSF2BP, APMAP, FKBP10, CCIN, UCHL1, FST, CDC42EP1, IFNWP19, DKK1, ALG1L6P, GLIPR1, NUDT18, TRPA1, WNK4, LTBP2, FBLN2, MEGF6,
C11orf24, ABCC1, DNASE2, TPST1, FAS, RAC2, WFDC3, SRPX2, SPATA9, TIMM8AP1, RP11-163O19.8, S100A16, FBN1, COL4A1, AC090094.1, ATP10D, BST1, COL1A1, FAP, TIMP2, IL13RA2, CSGALNACT2, AXL, SLC35B2, RGS20,
AP1S1, LAMP2, SLC1A1, TSHZ3, DNAI3, CAVIN1, CAP1, ACLY, PLOD2, ITGA3, TIMP1, CNTNAP1, NHLRC1, TWIST2, FEZ1, SCARF2, FKBP9, SPARC, B4GALT1, RPN2, CEP170B, SEL1L3, STAT1, ANO10, FAM114A1,
GJD3, VGLL3, ADAM12, CALU, CFAP157, NQO1, CDKN1A, RP11-187C18.3, ITGBL1, CEP170P1, PSG5, RND3, COL5A1, UBE2Z, MFAP5, ATP8B1, FAM3C2P, NIPAL3, PI4K2A, ARSB, KCTD4, VKORC1, MGARP, NCSTN, DEGS1,
SLC22A23, COLGALT1, ADM2, COPZ2, P4HA2, GALNT5, BACE2, FICD, LRP12, TOR1A, SLC52A2, MYOF, ARSA, IDUA, DUSP14, FRMD6, P4HA3, RP11-295K3.1, HTR7P1, SMPD1, AOX1, ESYT1, PIGZ, VOPP1, TBC1D9B,
OSMR, IL10RB, LAMP1, AP2S1, PKD2, LRP1, PLXNB3, CTIF, TCTA, MYO1D, MYC, COL6A1, FANK1, LASP1, ULBP1, BTBD19, SRPRA, EXT1, RP11-49C9.2, NDST1, MYH9, NMI, TNFRSF1A, SUMF1, YIPF5
